# positive regulation of microglial cell mediated cytotoxicity

Organism: Rattus norvegicus
Source: Gene Ontology annotations
Aspect: biological process
Evidence codes: IBA biological aspect of ancestor; IEA electronic annotation; ISO sequence orthology

Any process that activates or increases the frequency, rate or extent of microglial cell mediated cytotoxicity.

Genes annotated directly (4):
- Itgam (integrin subunit alpha M): involved in, ISO
- Spi1 (Spi-1 proto-oncogene): involved in, IEA; ISO
- Stap1 (signal transducing adaptor family member 1): involved in, ISO
- Tyrobp (transmembrane immune signaling adaptor Tyrobp): involved in, IBA; ISO

Identifier: GO:1904151
Synonyms: up regulation of microglial cell mediated cytotoxicity; up-regulation of microglial cell mediated cytotoxicity; upregulation of microglial cell mediated cytotoxicity
Parent terms: is a positive regulation of leukocyte mediated cytotoxicity; is a positive regulation of myeloid leukocyte mediated immunity; is a regulation of microglial cell mediated cytotoxicity
Regulates: positively regulates microglial cell mediated cytotoxicity
